Gene set: GOBP_NUCLEOTIDE_TRANSPORT
Species: Homo sapiens
Database: MSigDB 2026.2.Hs, GO biological process
Description: nucleotide transport
Exact source: GO:0006862

Members (46):
ABCC1, ABCC11, ABCC4, ABCC5, ABCC6, ADCY10, ANKH, CALHM1, CALHM2, CALHM3, CALHM6, CD47, CR1, EPG5, LRRC8A, LRRC8B, LRRC8C, LRRC8E, PANX1, SHOC2, SLC17A9, SLC19A1, SLC25A17, SLC25A19, SLC25A23,
SLC25A24, SLC25A25, SLC25A31, SLC25A32, SLC25A33, SLC25A36, SLC25A4, SLC25A41, SLC25A42, SLC25A47, SLC25A5, SLC25A51, SLC25A52, SLC25A53, SLC25A6, SLC35A1, SLC35A4, SLC35B1, SLC35B2, SLC35B3, SLC46A2
